# ISOC2

Organism: Homo sapiens
Source: miEAA, miRTarBase mature

microRNAs (5):
hsa-miR-769-3p hsa-let-7b-5p hsa-miR-26b-5p hsa-miR-193b-3p hsa-miR-342-3p
